GO term: aldehyde dehydrogenase [NAD(P)+] activity
Species: Homo sapiens
Database: Gene Ontology annotations
Description: Catalysis of the reaction: an aldehyde + NAD(P)+ + H2O = an acid + NAD(P)H + H+.
Identifier: GO:0004030
Parent terms: is a oxidoreductase activity, acting on the aldehyde or oxo group of donors, NAD or NADP as acceptor
Child terms with annotated genes: aldehyde dehydrogenase (NAD+) activity (24); L-aminoadipate-semialdehyde dehydrogenase [NAD(P)+] activity (1); aldehyde dehydrogenase (NADP+) activity (3)
Aspect: molecular function
Evidence codes: EXP inferred from experiment; IDA direct assay; IEA electronic annotation; TAS traceable author statement

Genes annotated directly (4):
- ALDH3B2 (aldehyde dehydrogenase 3 family member B2): enables, EXP PMID:25286108
- ALDH1A3 (aldehyde dehydrogenase 1 family member A3): enables, IDA PMID:11585737; IEA
- ALDH3A1 (aldehyde dehydrogenase 3 family member A1): enables, IDA (occurs in cytosol) PMID:12943535; IDA PMID:1737758; TAS; IEA
- ALDH3B1 (aldehyde dehydrogenase 3 family member B1): enables, IDA PMID:20699116; TAS; IEA

Further genes annotated to more specific terms (21):
- ALDH1A2 (aldehyde dehydrogenase 1 family member A2)
- RDH11 (retinol dehydrogenase 11)
- ALDH1B1 (aldehyde dehydrogenase 1 family member B1)
- ALDH8A1 (aldehyde dehydrogenase 8 family member A1)
- ALDH1L1 (aldehyde dehydrogenase 1 family member L1)
- ALDH16A1 (aldehyde dehydrogenase 16 family member A1)
- AKR1B1 (aldo-keto reductase family 1 member B)
- ALDH3A2 (aldehyde dehydrogenase 3 family member A2)
- AKR1B10 (aldo-keto reductase family 1 member B10)
- ADH4 (alcohol dehydrogenase 4 (class II), pi polypeptide)
- HSD17B13 (hydroxysteroid 17-beta dehydrogenase 13)
- ALDH4A1 (aldehyde dehydrogenase 4 family member A1)
- AKR1C4 (aldo-keto reductase family 1 member C4)
- ALDH9A1 (aldehyde dehydrogenase 9 family member A1)
- AKR1C3 (aldo-keto reductase family 1 member C3)
- ALDH1L2 (aldehyde dehydrogenase 1 family member L2)
- ADH5 (alcohol dehydrogenase 5 (class III), chi polypeptide)
- ALDH1A1 (aldehyde dehydrogenase 1 family member A1)
- ALDH2 (aldehyde dehydrogenase 2 family member)
- ALDH5A1 (aldehyde dehydrogenase 5 family member A1)
- ALDH7A1 (aldehyde dehydrogenase 7 family member A1)
